XPR1
Homo sapiens, Harmonizome dataset Pathway Commons Protein-Protein Interactions

xenotropic and polytropic retrovirus receptor 1.  (NCBI Entrez Gene Database, 9213)

Link: http://www.ncbi.nlm.nih.gov/gene/9213
Set type: interacting protein
Association: protein-protein associations from low-throughput or high-throughput protein-protein interaction data
Measurement: association by data aggregation

Genes (24):
ALMS1, AMOT, AMOTL1, AMOTL2, ANKRD26, CLIP1, CNTROB, CTNNB1, ELAVL1, HNF4A, MPDZ, NIPSNAP1, NIPSNAP2, OFD1, PALS1, PATJ, PPFIA1, PRKCI, RAB35, RASSF8, SPICE1, TP53BP2, UBC, WWC1
